# Golgi calcium ion transport

Organism: Arabidopsis thaliana
Source: Gene Ontology annotations
Aspect: biological process
Evidence codes: IBA biological aspect of ancestor

The directed movement of calcium ions (Ca2+) into, out of or within the Golgi apparatus.

Genes annotated directly: involved in, IBA (5):
AT1G25520, AT1G64150, AT1G68650, AT4G13590, AT5G36290

Identifier: GO:0032472
Synonyms: Golgi calcium transport
Parent terms: is a calcium ion transport
